# ERBB2 signaling pathway

Organism: Mus musculus
Source: Gene Ontology annotations
Aspect: biological process
Evidence codes: IBA biological aspect of ancestor; IEA electronic annotation; ISO sequence orthology; ISS sequence or structural similarity

The series of molecular signals initiated by binding of a ligand to the tyrosine kinase receptor ERBB2 on the surface of a cell. The pathway ends with regulation of a downstream cellular process, e.g. transcription. ERBB2 receptors are themselves unable to bind to ligands, but act as a signal-amplifying tyrosine kinase within a heterodimeric pair.

Genes annotated directly (5):
- Cpne3 (copine III): involved in, ISS; IBA; IEA; ISO
- Erbb3 (erb-b2 receptor tyrosine kinase 3): involved in, IEA
- Erbb4 (erb-b2 receptor tyrosine kinase 4): involved in, IEA
- Nrg1 (neuregulin 1): involved in, ISO
- Ptprr (protein tyrosine phosphatase receptor type R): involved in, IEA; ISO

Further genes annotated to more specific terms (18):
Areg, Btc, Egf, Egfr, Erbb2, Ereg, Grb2, Hbegf, Hras, Map2k1, Map2k2, Mapk1, Mapk3, Myoc, Nrg2, Raf1, Sos1, Tgfa

Identifier: GO:0038128
Synonyms: ERBB2 signalling pathway; HER2 signaling pathway; NEU signaling; receptor tyrosine-protein kinase erbB-2 signaling pathway
Parent terms: is a ERBB signaling pathway
Child terms with annotated genes: ERBB2-ERBB3 signaling pathway (13); ERBB2-EGFR signaling pathway (8); ERBB2-ERBB4 signaling pathway (5)
